Organism: Homo sapiens
Source: Harmonizome dataset HMDB Metabolites of Enzymes
Set type: metabolite
Association: protein-metabolite associations by manual literature curation
Measurement: association by literature curation

Genes (34):
- MOGAT2 (monoacylglycerol O-acyltransferase 2)
- SLC27A1 (solute carrier family 27 member 1)
- CPT1B (carnitine palmitoyltransferase 1B)
- CD36 (CD36 molecule (CD36 blood group))
- PNPLA3 (patatin like domain 3, 1-acylglycerol-3-phosphate O-acyltransferase)
- CPT2 (carnitine palmitoyltransferase 2)
- MOGAT1 (monoacylglycerol O-acyltransferase 1)
- LIPE (lipase E, hormone sensitive type)
- LIPG (lipase G, endothelial type)
- CES1 (carboxylesterase 1)
- PNLIPRP1 (pancreatic lipase related protein 1)
- MOGAT3 (monoacylglycerol O-acyltransferase 3)
- LPL (lipoprotein lipase)
- APOA4 (apolipoprotein A4)
- MGLL (monoglyceride lipase)
- P4HB (prolyl 4-hydroxylase subunit beta)
- PNLIP (pancreatic lipase)
- PLB1 (phospholipase B1)
- DGAT1 (diacylglycerol O-acyltransferase 1)
- DGAT2 (diacylglycerol O-acyltransferase 2)
- PNLIPRP2 (pancreatic lipase related protein 2 (gene/pseudogene))
- CEL (carboxyl ester lipase)
- APOE (apolipoprotein E)
- MTTP (microsomal triglyceride transfer protein)
- LIPF (lipase F, gastric type)
- CETP (cholesteryl ester transfer protein)
- LIPC (lipase C, hepatic type)
- APOB (apolipoprotein B)
- LIPA (lipase A, lysosomal acid type)
- APOA1 (apolipoprotein A1)
- PNPLA4 (patatin like domain 4, phospholipase and triacylglycerol lipase)
- CPT1A (carnitine palmitoyltransferase 1A)
- APOA5 (apolipoprotein A5)
- APOC3 (apolipoprotein C3)

Set: TG(15:0/24:1(15Z)/24:1(15Z))
Link: http://www.hmdb.ca/metabolites/HMDB43379
